Organism: Homo sapiens
Source: PanglaoDB
Organ: Brain
Germ layer: Ectoderm

Canonical markers (62):
AANAT, ACSBG1, AGT, ALDH1L1, ALDOC, APOE, AQP4, BYSL, CCR7, CD40, CLDN10, CMTM5, DIO2, ENTPD2, ETS1, FABP7, FGFR3, FZD2, GFAP, GJA1, GJB6, GPR37L1, GSTA4, HMG20A, HSPA2,
HSPB6, HTRA1, IL23A, ITIH3, LCAT, LCN2, LUZP2, NFATC3, NKAIN4, NTSR2, PLA2G7, PLXNB1, RLBP1, S100A8, S100B, S1PR1, SLC16A2, SLC1A2, SLC1A3, SLC1A6, SLC25A28, SLC25A46, SLC39A12, SLC4A4, SLC6A11,
SLC7A10, SLIT1, SNPH, SOCS3, SOX9, SRR, SYNE1, SYNM, TEAD1, TRIL, VIM, WNT3

Other markers (1):
- ACSL6 (acyl-CoA synthetase long chain family member 6)

Cell type: Astrocytes
